PMC6547541-13059 2019 1713 MOESM2 ESM.xlsx-Betw DN-Unnamed 61
Homo sapiens, Enrichr library Rummagene signatures

Study: PMC6547541
Set type: gene sets mined from supplementary tables of open-access papers
Resource: https://rummagene.com/

Labelled down (59):
- NEUROD1 (neuronal differentiation 1)
- SLC9A1 (solute carrier family 9 member A1)
- NPNT (nephronectin)
- SCRT2 (scratch family transcriptional repressor 2)
- TCF3 (transcription factor 3)
- RAB11B (RAB11B, member RAS oncogene family)
- SKIC2 (SKI2 subunit of superkiller complex)
- RALA (RAS like proto-oncogene A)
- NFKBIB (NFKB inhibitor beta)
- MAF1 (MAF1 negative regulator of RNA polymerase III)
- TGIF2 (TGFB induced factor homeobox 2)
- SNRNP70 (small nuclear ribonucleoprotein U1 subunit 70)
- MYD88 (MYD88 innate immune signal transduction adaptor)
- RBM15B (RNA binding motif protein 15B)
- ZNF219 (zinc finger protein 219)
- SNX6 (sorting nexin 6)
- PRDM16 (PR/SET domain 16)
- SMARCB1 (SWI/SNF related BAF chromatin remodeling complex subunit B1)
- PRKAR1A (protein kinase cAMP-dependent type I regulatory subunit alpha)
- PBX1 (PBX homeobox 1)
- PYHIN1 (pyrin and HIN domain family member 1)
- ZNF205 (zinc finger protein 205)
- TAF11 (TATA-box binding protein associated factor 11)
- SIRT7 (sirtuin 7)
- YWHAQ (tyrosine 3-monooxygenase/tryptophan 5-monooxygenase activation protein theta)
- SMO (smoothened, frizzled class receptor)
- TGIF1 (TGFB induced factor homeobox 1)
- SHROOM3 (shroom family member 3)
- SAV1 (salvador family WW domain containing protein 1)
- SFPQ (splicing factor proline and glutamine rich)
- ZC3H12A (zinc finger CCCH-type containing 12A)
- REL (REL proto-oncogene, NF-kB subunit)
- MNDA (myeloid cell nuclear differentiation antigen)
- TRADD (TNFRSF1A associated via death domain)
- PPRC1 (PPARG related coactivator 1)
- MPZL1 (myelin protein zero like 1)
- ZNF593 (zinc finger protein 593)
- TCIRG1 (T cell immune regulator 1, ATPase H+ transporting V0 subunit a3)
- NR1H2 (nuclear receptor subfamily 1 group H member 2)
- PSMB10 (proteasome 20S subunit beta 10)
- MED1 (mediator complex subunit 1)
- PRRC2A (proline rich coiled-coil 2A)
- YAP1 (Yes1 associated transcriptional regulator)
- PSMD7 (proteasome 26S subunit, non-ATPase 7)
- WDR1 (WD repeat domain 1)
- LMNA (lamin A/C)
- SKP1 (S-phase kinase associated protein 1)
- POLR2H (RNA polymerase II, I and III subunit H)
- SREBF2 (sterol regulatory element binding transcription factor 2)
- SMAD1 (SMAD family member 1)
- NR5A2 (nuclear receptor subfamily 5 group A member 2)
- PAWR (pro-apoptotic WT1 regulator)
- LBH (LBH regulator of Wnt signaling pathway)
- ZNF207 (zinc finger protein 207)
- RELA (RELA proto-oncogene, NF-kB subunit)
- PSMD2 (proteasome 26S subunit ubiquitin receptor, non-ATPase 2)
- SFRP5 (secreted frizzled related protein 5)
- TRPV4 (transient receptor potential cation channel subfamily V member 4)
- USP16 (ubiquitin specific peptidase 16)
